Gene set: mmu-miR-377-3p
Species: Mus musculus
Database: Enrichr library miRTarBase 2017
Set type: experimentally supported targets of a microRNA
Resource: http://mirtarbase.mbc.nctu.edu.tw/

Genes (163):
Ackr4 Acot11 Acvr1b Adam19 Adamts9 Adra2b Agpat4 Anln Arf3 Arhgap23 Arhgef15 Arhgef9 Arid4a Arnt Atf2 Atg16l1 Atl2 Atm Atxn7 Bace1 Bbc3 Bsn C21ORF91 Cadm2 Cadm3
Capza1 Cbln3 Ccdc138 Cd1d1 Cd3d Cisd2 Clasp1 Clec4a2 Clic5 Coa5 Cog7 Creb5 Cry2 Cstf3 Dcp2 Dzank1 E2f1 Ehf Ehmt1 Elovl7 Ephb3 Ephx3 F11r Fam114a1 Fam53c
Fbxl17 Fezf2 Fhip2b Frmd3 Fubp1 Gabarapl2 Gad2 Gmeb1 Gpd1l Gxylt1 Gxylt2 Hexim1 Hnrnpd Hook3 Ifit3 Igdcc4 Igfbp3 Iglon5 Ikzf2 Inka2 Ino80d Insig2 Ints8 Iqsec3 Itgam
Itsn1 Jazf1 Kcna4 Lcorl Lman2 Lonrf1 Lrp8 Mbtps2 Mmab Mob3c Myrip Nceh1 Net1 Nfatc4 Obi1 Ociad2 Pabpc4l Pacs2 Pak4 Pappa Pax3 Pck1 Pdpk1 Pfkfb2 Pgbd1
Phactr2 Pi15 Plcl1 Plekha2 Plekhg1 Ppp1r2 Ppp1r26 Prr3 Prr5 Prrg3 Prrg4 Pttg1 Rapgef3 Rasal2 Rcan2 Rictor Rmi2 Rnf152 Rnf41 Rsf1 Scamp1 Sele Sema4f Sema6d Septin11
Sfn Spp1 Shroom1 Sin3a Slc1a2 Slc35a1 Slc36a1 Slc43a2 Slc7a11 Smarca4 Spock2 Spryd3 Tbl1xr1 Tcf15 Tmem170b Tmem201 Tmem65 Tmem8b Tmlhe Tnfrsf1b Tnfsf10 Trak1 Trp53i11 Tulp3 Ubn2
Ubtf Ulk3 Vdr Wdr59 Xpnpep3 Zbtb7a Zdhhc24 Zdhhc7 Zfp467 Zfp532 Zfp689 Zfp827 ZNF839
